Term: Unverricht-Lundborg syndrome
Species: Homo sapiens
Database: DISEASES (Jensen lab), knowledge channel; confidence from 1 to 5
Description: A progressive myoclonus epilepsy characterized by onset between 6 and 13 years of age of action- and stimulus-sensitive myoclonus, tonic-clonic seizures with ataxia, and a mild cognitive decline.
Identifier: DOID:3535
Synonyms: Baltic myoclonic epilepsies; Baltic myoclonic epilepsy; Baltic myoclonus; Baltic myoclonus epilepsies; Baltic myoclonus epilepsy; Epilepsy, Progressive Myoclonic 1
Parent terms: is a progressive myoclonus epilepsy; is a Nervous System Heredodegenerative Disorders
Child terms with annotated genes: progressive myoclonus epilepsy 1B (1); progressive myoclonus epilepsy 1A (1)

Genes annotated directly (2):
- CSTB (cystatin B): confidence 5, MedlinePlus
- PRICKLE1 (prickle planar cell polarity protein 1): confidence 5, MedlinePlus
